cAMP/PKA signal transduction
Saccharomyces cerevisiae S288C, Gene Ontology annotations

An intracellular signaling cassette that starts with production of cyclic AMP (cAMP) by adenylate cyclase (either transmembrane or soluble), which activates protein kinase A, and ends with activation of downstream effectors such as the transcription factor CREB that further transmit the signal within the cell.

Identifier: GO:0141156
Synonyms: cAMP/PKA signaling cassette
Parent terms: is a intracellular signaling cassette
Aspect: biological process
Evidence codes: IGI genetic interaction

Genes annotated directly (2):
- YAK1 (serine/threonine protein kinase YAK1): involved in, IGI with TPK1 PMID:8065298
- SOK1 (Sok1p): involved in, IGI with YAK1 PMID:8065298
